ataxia-hypogonadism-choroidal dystrophy syndrome
Homo sapiens, GenCC gene-disease validity submissions

Identifier: MONDO:0008980

Genes (1):
- PNPLA6 (patatin like domain 6, lysophospholipase): supportive (autosomal recessive, Orphanet) PMID:24355708
